Organism: Caenorhabditis elegans
Source: Gene Ontology annotations
Aspect: biological process
Evidence codes: IEA electronic annotation

Genes annotated directly (2):
- qdpr-1 (Dihydropteridine reductase): involved in, IEA
- metr-1 (putative methionine synthase): involved in, IEA

Further genes annotated to more specific terms (11):
F25B5.6, Y106G6E.4, mthf-1, K07E3.4, cat-4, mel-32, dhfr-1, ptps-1, alh-3, dao-3, pcbd-1

GO term: pteridine-containing compound metabolic process
The chemical reactions and pathways involving any compound containing pteridine (pyrazino(2,3-dipyrimidine)), e.g. pteroic acid, xanthopterin and folic acid.
Identifier: GO:0042558
Synonyms: pteridine and derivative metabolic process; pteridine and derivative metabolism; pteridine-containing compound metabolism
Parent terms: is a metabolic process
Child terms with annotated genes: folic acid-containing compound metabolic process (10); pteridine-containing compound biosynthetic process (11); pteridine-containing compound catabolic process (1); tetrahydrobiopterin metabolic process (4)
